SOX9 (SRY-box transcription factor 9)
Homo sapiens, ChEA3 tissue library, adipose

Content: genes co-expressed with the factor in samples of this tissue

Co-expressed genes (300):
NXPH4, NKX2-6, LHX8, TFAP2A, MAPK8IP2, TGFB2, RGS9BP, CYP26A1, ERG28, HSPA9, KCTD1, DAG1, STRA6, CT45A1, RABIF, PPARGC1A, DLX1, PAFAH1B3, IGF2BP1, PODXL2, COL27A1, ITGA3, AREL1, PACSIN3, PCDHGB1,
SHROOM2, OGDHL, PLCH1, SCG2, PLEKHG4B, ZSCAN1, G6PD, MID1IP1, FZD9, OTUB2, DKK3, SLC38A12, PVR, SLC20A2, DNAAF3, SEC23B, KCNK12, ADRA1D, SULT4A1, LLGL1, CAPRIN1, AP000344.4, PIGU, NPTX1, CCDC87,
HYOU1, MDK, B4GALNT4, ADGRB2, DLX2, SLC27A6, TYRP1, PPIF, EXTL3, GOT2, DHCR7, MSX2, PKIA, DRD2, TMEM198, LAPTM4B, PIGO, CBX4, PKM, DZIP1, GEMIN8P4, WLS, MATCAP2, MAGEA2B, MAGEA6,
SLC4A2, FANCE, DNER, RHPN2, SQLE, KRT81, APEX2, PCSK1N, LRRC56, CELSR1, NEUROG3, CPA4, DNAJA1, MAGEC2, COL4A5, NCDN, PRAME, NRSN2, GAGE12C, GAGE12D, GAGE12F, GAGE12G, GAGE2E, GAGE2A, RARB,
MAGEA1, TOB2P1, MGAT5B, MAGEA12, ITGA2, MAGEA3, IGHVII-44-2, CEP85, ICAM5, DIRAS1, CCNO, SPATA2, FAM133A, UBFD1, GDF11, UBE2Z, TTLL4, GAGE13, SYNGR3, TRAF4, MAGEC1, PAGE1, CSAG2, QPRT, SLC2A5,
NEO1, SREBF2, CDK5, MCIDAS, LHX1, CSAG1, TSPY5P, CT45A10, CNTN5, ABCC4, C4B, EN2, EMC10, NEFH, NECTIN1, DSCR4, TGM2, ABCG1, SLC2A12, DLL3, LINC03040, PASD1, PRDM13, TOMM34, CCNJL,
PPP1R3F, MAGEA11, NPBWR1, CACNG7, IDH2, FDPS, SPANXD, APBA2, MAGEA10, TUBB2B, L1CAM, TUFMP1, SERINC2, IPPK, ARHGAP39, MBOAT7, COLEC10, TES, TRPA1, F2RL2, DHRS13, MEIOB, RTL8B, CLCN4, GPR37,
CD44, MPV17L2, CTXN1, PITPNM1, TRIM32, PHF23, TMEM38A, SRPRA, NR1H4, ACTN1, RP11-402P6.12, RAB26, CDHR1, STX1A, FOXD1, LYPD1, SLC1A5, KLRG2, PNPLA3, ACY3, S100A5, NPAS2, PLEKHH1, CLPTM1, FADS2,
TRIB3, GLIS1, MAP3K9, GAGE1, SIGMAR1, PEBP4, ATP5MF-PTCD1, NAIF1, XPO5, MARCKSL1, FABP3, MEF2B, KIAA1755, B9D1, CHD4, CFAP119, SNRPN, POLR3D, PIK3R2, IGHV7-40, KRT86, RHOBTB3, SPANXB1, TSPYL3, GPSM1,
PHKA1, SHB, NKX2-4, NAT14, USP11, TTI1, PAQR9, BAGE5, PCDHA2, CHPF, PCDHGB6, C5orf22, ETV4, TLCD1, HTR7, CT45A5, EEF1A2, APOC1, SLC25A22, CASKIN1, PAK5, EFNA4, SALL1, OBSCN-AS1, DHCR24,
ARHGAP23, TMEM63B, SOX12, TP53INP2, APOE, NIPSNAP1, MAGED1, AWAT2, MAB21L2, APLP1, POMT2, CYP21A1P, HSPA5, GDF1, RXFP3, PRPF4, C4A, RPN2, CCT5, PDIA4, SPANXC, PEG10, RBM46, CT45A3, FOXR2,
SPATA45, F12, TRIM9, CNNM1, KCTD5, HACD3, ETV5, USP22, TRIM62, ST3GAL4, OSMR, ZMYM3, NSMF, ACACA, PRR18, HTR2C, OCA2, TUB, TEDC2, PHTF1, POLR3B, CTD-2134P3.2, PIEZO2, NKIRAS2, TOX2
